Organism: Schizosaccharomyces pombe
Source: Gene Ontology annotations
Aspect: biological process
Evidence codes: IC inferred by curator

Genes annotated directly (1):
- cwg2 (geranylgeranyltransferase type 1 beta subunit Cwg2): involved in, IC PMID:9781874

Further genes annotated to more specific terms (14):
gpp74 grp1 sec18 bch1 rga7 vas2 ypt3 apl2 apm1 chc1 apl4 vps35 grp2 gea1

GO term: establishment of protein localization to plasma membrane
The directed movement of a protein to a specific location in a plasma membrane.
Identifier: GO:0061951
Parent terms: is a establishment of protein localization to membrane
Child terms with annotated genes: Golgi to plasma membrane protein transport (8); endosome to plasma membrane protein transport (7)
